Organism: Macaca mulatta
Source: Gene Ontology annotations
Aspect: cellular component
Evidence codes: IBA biological aspect of ancestor; IEA electronic annotation

Genes annotated directly (4):
- ACVR1: part of, IBA
- ACVRL1: part of, IBA
- HJV (hemojuvelin BMP co-receptor): part of, IEA
- BMP2 (bone morphogenetic protein 2): part of, IEA

GO term: BMP receptor complex
A protein complex that acts as a receptor for bone morphogenetic proteins (BMPs); a homo- or heterodimer of type I and/or type II BMP receptor subunits.
Identifier: GO:0070724
Synonyms: bone morphogenetic protein receptor complex
Parent terms: is a plasma membrane signaling receptor complex
